Organism: Homo sapiens
Source: Harmonizome dataset Pathway Commons Protein-Protein Interactions
Set type: interacting protein
Association: protein-protein associations from low-throughput or high-throughput protein-protein interaction data
Measurement: association by data aggregation

Genes (4):
- ELAVL1 (ELAV like RNA binding protein 1)
- HNF4A (hepatocyte nuclear factor 4 alpha)
- YWHAQ (tyrosine 3-monooxygenase/tryptophan 5-monooxygenase activation protein theta)
- YWHAZ (tyrosine 3-monooxygenase/tryptophan 5-monooxygenase activation protein zeta)

Set: PANK1
pantothenate kinase 1. This gene encodes a member of the pantothenate kinase family. Pantothenate kinases are key regulatory enzymes in the biosynthesis of coenzyme A (CoA). The encoded protein catalyzes the first and rate-limiting enzymatic reaction in CoA biosynthesis and is regulated by CoA through feedback inhibition. Alternatively spliced transcript variants encoding multiple isoforms have been observed for this gene. This gene and an intronic miRNA on the same strand are co-regulated by the tumor suppressor p53 (see PMID 20833636). [provided by RefSeq, Apr 2011] (NCBI Entrez Gene Database, 53354)
Link: http://www.ncbi.nlm.nih.gov/gene/53354
